Organism: Homo sapiens
Source: DisGeNET, all sources
Class: Disease or Syndrome

Score 0.3 or more (2):
TIMM8A, TBP

Score 0.1 to 0.3 (8):
- MLH1 (mutL homolog 1)
- MRC1 (mannose receptor C-type 1)
- MSH2 (mutS homolog 2)
- KIAA0586 (KIAA0586)
- TMEM231 (transmembrane protein 231)
- CEP290 (centrosomal protein 290)
- LRRCC1 (leucine rich repeat and coiled-coil centrosomal protein 1)
- TMEM67 (transmembrane protein 67)

Score below 0.1, mostly text-mined (79):
MLRL, MSH6, ACTB, RIPK3, MPRIP, MIR34A, POTEF, PARP1, AGT, AGTR1, AGTR2, AKT1, AKR1B1, AQP1, ATM, BCL2, BGLAP, BRAF, BTK, CASP3, CASP8, CHGA, CISH, COL11A2, CUX1,
FDXR, FHIT, FN1, GCH1, GRM5, GYPA, ITK, KCNK2, KRAS, MUTYH, MYH1, NOS1, NOTCH2, ABCB1, PIK3CA, PIK3CB, PIK3CD, PIK3CG, PMS2, REN, SDHD, SLC22A3, TNF, TP53, TPI1,
VEGFA, WT1, XIST, CXCR4, ARHGEF5, SOCS1, TIMELESS, SLC33A1, ABCG2, SART3, CHEK2, STK38, TBC1D9, SMUG1, PANX1, TIMM8B, HAVCR1, CD274, YTHDF1, HEMGN, DCAF17, MAP1LC3B, PRRT2, FITM2, DNAJC19,
PEBP4, MIR186, TIMM23, PGR-AS1

Disease: MOHR-TRANEBJAERG SYNDROME
UMLS: C0796074
